microRNA set: CTD-3006G17.2
Species: Homo sapiens
Database: miEAA, NPInter precursor

microRNAs (1):
hsa-mir-122
